Set: SERPINB6
Species: Homo sapiens
Database: Harmonizome dataset Pathway Commons Protein-Protein Interactions
Description: serpin peptidase inhibitor, clade B (ovalbumin), member 6. The protein encoded by this gene is a member of the serpin (serine proteinase inhibitor) superfamily, and ovalbumin(ov)-serpin subfamily. It was originally discovered as a placental thrombin inhibitor. The mouse homolog was found to be expressed in the hair cells of the inner ear. Mutations in this gene are associated with nonsyndromic progressive hearing loss, suggesting that this serpin plays an important role in the inner ear in the protection against leakage of lysosomal content during stress, and that loss of this protection results in cell death and sensorineural hearing loss. Alternatively spliced transcript variants have been found for this gene. [provided by RefSeq, Sep 2010] (NCBI Entrez Gene Database, 5269)
Link: http://www.ncbi.nlm.nih.gov/gene/5269
Set type: interacting protein
Association: protein-protein associations from low-throughput or high-throughput protein-protein interaction data
Measurement: association by data aggregation

Genes (249):
ACACA, ACSL4, ACSS2, ACTA2, ACTB, ACTG1, ACTN1, AGR2, AHCY, AIMP1, ALYREF, ANPEP, ANXA11, ANXA2, ANXA7, AP1B1, AP3S1, ARCN1, ARF1, ARFGEF2, ARHGAP1, ARHGDIB, ARRB1, ASAH1, ATP6V1B2,
ATP6V1H, BABAM2, BAG6, BEGAIN, BPNT1, BZW1, BZW2, C11orf58, CAND1, CAPG, CAPZA1, CAPZA2, CAPZB, CASP3, CBS, CCDC22, CD9, CEP170, CEP170P1, CES2, CFL1, CLTA, CLTC, CLTCL1, COASY,
COG1, COG4, COG6, COPA, COPB1, COPB2, COPG1, COPG2, COPS2, COPS3, COPS4, COPS5, COPS6, COPS7A, COPS7B, COPS8, COPZ1, CRK, CSE1L, CUL2, CUL3, CUL4A, CYFIP1, DCTN2, DNAAF5,
DNM2, DRG1, DSTN, DTYMK, DYNC1H1, ECPAS, EFHD2, EHD1, ELMO1, ENO1, EPB41L2, ESYT1, EXOC4, EZR, F10, F2, FANCD2, FANCI, FASN, FIG4, FLNA, FLNB, FLNC, FNTB, FUBP1,
G6PD, GAPDH, GDI1, GLMN, GNE, GPA33, GPN1, HMGB1, HUWE1, ILF3, IPO4, IPO5, IQGAP1, IQGAP2, IQGAP3, KIF5B, KIFC3, KLC4, KLK2, KNTC1, KPNB1, LAP3, LASP1, LDHA, LGALS4,
LTN1, MAP7, MAPK3, MAPK8, MINPP1, MROH1, MSN, MVB12A, MX1, MYH11, MYH14, MYH9, MYL12B, MYL6, MYL6B, MYO1B, MYO1C, MYO1E, MYO1F, MYO6, NADSYN1, NAP1L1, NCKAP1, NEDD4, NPM1,
NTPCR, OLA1, OSBP, OXSR1, PAICS, PCBP1, PCNA, PDCD6, PDIA3, PDXK, PFKFB2, PFKL, PFKM, PFKP, PHAF1, PHGDH, PIP4K2C, PKM, PLA2G4A, PLAU, PLAUR, PLCD3, PLEK2, PLG, PLIN3,
PLS1, PPIA, PPIB, PPP2R1A, PRDX1, PRKCA, PRKDC, PROC, PRPS2, PTER, PYGB, RAB10, RAB11A, RAB11B, RAB5B, RAB5C, RAB7A, RAC1, RAC2, RACK1, RAN, RCC2, RSU1, SCP2, SEC23A,
SEPTIN2, SEPTIN7, SEPTIN9, SERBP1, SERPINB1, SERPINB2, SET, SGTA, SMG1, SNAPIN, SNX2, SPTAN1, SPTBN1, SRP14, SRP68, SRP72, ST13P4, STARD10, STAT1, STAT3, STRN3, SUMO2, SUPT16H, TAGLN2, TALDO1,
TKFC, TLN1, TMPO, TNPO1, TP53I3, TPM3, TPT1, TRIM28, TTC39B, UBA1, UBC, UBE2O, UBQLN1, UBXN1, UNC45A, VAC14, VPS35, VSNL1, WDR11, XPO1, XPO5, XPO7, XPOT, ZW10
